hypotrichosis 11
Rattus norvegicus, Alliance of Genome Resources disease annotations

A hypotrichosis that has material basis in a autosomal dominant mutation of the SNRPE gene on chromosome 1q32.1.

Identifier: DOID:0110708
Synonyms: HYPT11; SNRPE-RELATED DISORDER
Parent terms: is a autosomal dominant disease; is a hypotrichosis
Evidence codes: IEA electronic annotation

Associated genes (3):
- Snrpe (small nuclear ribonucleoprotein polypeptide E): implicated via orthology, IEA based on SNRPE (Hsa)
- Snrpel1 (small nuclear ribonucleoprotein polypeptide E like 1): implicated via orthology, IEA based on SNRPE (Hsa)
- Snrpepl2 (small nuclear ribonucleoprotein polypeptide E like 2): implicated via orthology, IEA based on SNRPE (Hsa)
